Organism: Mus musculus
Source: miEAA, NPInter mature

microRNAs (17):
mmu-miR-134-5p, mmu-miR-181d-5p, mmu-miR-544-5p, mmu-miR-202-5p, mmu-miR-181a-5p, mmu-miR-7239-3p, mmu-miR-181c-5p, mmu-miR-760-3p, mmu-miR-139-5p, mmu-miR-411-3p, mmu-miR-29b-3p, mmu-miR-153-3p, mmu-miR-338-3p, mmu-miR-362-5p, mmu-miR-493-3p, mmu-miR-181b-5p, mmu-miR-29c-3p

microRNA set: NONMMUG010238
